Phenotype: lateral line system
Species: Danio rerio
Database: ZFIN single-gene phenotypes, by affected structure or process
Description: A sensory system on the surface of the fish, consisting of small sensory patches (neuromasts) distributed in discrete lines over the body surface. The lateral line system is stimulated by local water displacements and vibrations, and detects propulsion of the fish through the water, as well as facilitating shoaling, prey capture, and predator and obstacle avoidance. (See Anatomical Atlas entry for lateral line by T. Whitfield.)
Identifier: ZFA:0000034
Synonyms: ll
Parent terms: is a sensory system; part of peripheral nervous system
Child terms with annotated genes: lateral line ganglion (27); lateral line primordium (44); neuromast (229); anterior lateral line system (28); lateral line (138); posterior lateral line system (151); lateral line nerve (36); middle lateral line system (3); protoneuromast (3); sensory canal (1); interneuromast cell (2)
Aspect: zebrafish anatomy
Further genes annotated only to more specific terms: 301

Genes whose perturbation gives this phenotype (1):
- nrg1 (neuregulin 1): (has extra parts of type posterior lateral line neuromast) nrg1<z26/z26> ZDB-PUB-111019-16
